Organism: Saccharomyces cerevisiae S288C
Source: Gene Ontology annotations
Aspect: cellular component
Evidence codes: IBA biological aspect of ancestor; IDA direct assay; IEA electronic annotation; IPI physical interaction

Genes annotated directly (5):
- MDM12: is active in, IPI with MDM10 PMID:13679517; IPI with MDM10 PMID:17410204; IPI with MMM1 PMID:17410204 | part of, IPI with MDM10 PMID:13679517; IPI with MDM10 PMID:17410204; IPI with MMM1 PMID:17410204; IPI PMID:21945531; 2 more
- MDM34: part of, IPI PMID:21945531; IPI with MMM1 PMID:21945531; IEA; IBA
- MDM10 (Mdm10p): is active in, IPI with MDM12 PMID:13679517; IPI with MMM1 PMID:17410204; IPI with MDM12 PMID:17410204 | part of, IPI with MDM12 PMID:13679517; IPI with MMM1 PMID:17410204; IPI with MDM12 PMID:17410204; IPI PMID:21945531; 2 more
- MMM1: part of, IPI with MDM12 PMID:13679517; IDA PMID:17410204; IDA PMID:19556461; IPI PMID:21945531; 2 more
- GEM1: part of, IPI with MDM10 PMID:21825164; IPI with MDM34 PMID:21825164; IPI with MMM1 PMID:21825164; IPI with MDM12 PMID:21825164; 6 more

GO term: ERMES complex
A protein complex that links the endoplasmic reticulum with mitochondria and may have a role in promoting exchange of calcium and phospholipids between the two organelles.
Identifier: GO:0032865
Synonyms: ER-mitochondria encounter structure; Mdm10/Mdm12/Mmm1 complex; mitochore; MMM1 complex
Parent terms: is a outer mitochondrial membrane protein complex; is a endoplasmic reticulum protein-containing complex; part of mitochondria-associated endoplasmic reticulum membrane contact site
